Organism: Homo sapiens
Source: TransmiR v3, ChIP-seq

Level 1: binding at a predicted promoter (206):
hsa-mir-3680-2, hsa-mir-640, hsa-mir-608, hsa-mir-6835, hsa-mir-3915, hsa-mir-8073, hsa-mir-4260, hsa-mir-4728, hsa-mir-4785, hsa-mir-146b, hsa-mir-1302-10, hsa-mir-4666a, hsa-mir-4746, hsa-mir-23b, hsa-mir-5194, hsa-mir-5004, hsa-mir-181b-2, hsa-mir-6784, hsa-mir-3190, hsa-mir-6859-2, hsa-mir-604, hsa-mir-603, hsa-mir-12136, hsa-mir-6775, hsa-mir-938,
hsa-mir-130a, hsa-mir-12135, hsa-mir-3668, hsa-mir-670, hsa-mir-9986, hsa-mir-5188, hsa-mir-487b, hsa-mir-27a, hsa-mir-24-2, hsa-mir-4530, hsa-mir-6083, hsa-mir-1469, hsa-mir-99a, hsa-mir-4519, hsa-mir-4793, hsa-mir-29c, hsa-mir-10396a, hsa-mir-548al, hsa-mir-3134, hsa-mir-655, hsa-mir-6072, hsa-mir-6773, hsa-mir-125b-2, hsa-mir-589, hsa-let-7f-1,
hsa-mir-197, hsa-mir-6716, hsa-mir-1185-1, hsa-mir-3921, hsa-mir-760, hsa-mir-3926-2, hsa-mir-4750, hsa-mir-8082, hsa-mir-3688-1, hsa-mir-6068, hsa-mir-6513, hsa-mir-550a-1, hsa-mir-4737, hsa-mir-3137, hsa-mir-6132, hsa-mir-381, hsa-mir-4706, hsa-mir-1203, hsa-mir-1243, hsa-mir-23a, hsa-mir-6724-3, hsa-mir-3688-2, hsa-mir-7-3, hsa-mir-106b, hsa-mir-4726,
hsa-mir-5584, hsa-mir-6719, hsa-mir-4696, hsa-mir-544a, hsa-mir-548aq, hsa-mir-6818, hsa-mir-7856, hsa-mir-877, hsa-mir-129-2, hsa-mir-6085, hsa-mir-4738, hsa-mir-1260b, hsa-mir-10394, hsa-mir-3650, hsa-mir-5787, hsa-mir-3909, hsa-mir-217, hsa-mir-1538, hsa-mir-3919, hsa-mir-641, hsa-mir-491, hsa-mir-3129, hsa-mir-3126, hsa-mir-4658, hsa-mir-122b,
hsa-mir-4667, hsa-mir-3174, hsa-mir-26b, hsa-mir-3145, hsa-mir-12132, hsa-mir-4697, hsa-let-7a-1, hsa-mir-3155a, hsa-mir-539, hsa-mir-4734, hsa-mir-4665, hsa-mir-25, hsa-mir-4256, hsa-mir-4674, hsa-mir-4638, hsa-mir-6505, hsa-mir-5187, hsa-mir-10399, hsa-mir-455, hsa-mir-4754, hsa-mir-1305, hsa-mir-1185-2, hsa-mir-335, hsa-mir-6796, hsa-mir-5580,
hsa-mir-3085, hsa-mir-422a, hsa-mir-564, hsa-mir-615, hsa-mir-1304, hsa-mir-216b, hsa-mir-339, hsa-mir-7107, hsa-mir-5002, hsa-mir-671, hsa-mir-1183, hsa-mir-6724-1, hsa-mir-889, hsa-let-7d, hsa-mir-4685, hsa-mir-6529, hsa-mir-4521, hsa-mir-626, hsa-mir-6872, hsa-mir-4708, hsa-mir-563, hsa-mir-3648-2, hsa-mir-606, hsa-mir-181a-2, hsa-mir-3927,
hsa-mir-4690, hsa-mir-93, hsa-mir-3622a, hsa-mir-8075, hsa-mir-4313, hsa-mir-548f-5, hsa-mir-8485, hsa-mir-548a-1, hsa-mir-6081, hsa-mir-7844, hsa-let-7c, hsa-mir-29b-2, hsa-mir-618, hsa-mir-27b, hsa-mir-3156-3, hsa-mir-1302-3, hsa-mir-190b, hsa-mir-6772, hsa-mir-4637, hsa-mir-4751, hsa-mir-6730, hsa-mir-568, hsa-mir-617, hsa-mir-1271, hsa-mir-10401,
hsa-mir-3620, hsa-mir-6073, hsa-mir-5093, hsa-mir-6769a, hsa-mir-8065, hsa-mir-9718, hsa-mir-3150b, hsa-mir-6499, hsa-mir-128-2, hsa-mir-4768, hsa-mir-1284, hsa-mir-4304, hsa-mir-378h, hsa-mir-12118, hsa-mir-3135a, hsa-mir-4712, hsa-mir-6842, hsa-mir-5011, hsa-mir-4735, hsa-mir-4644, hsa-mir-629, hsa-mir-3648-1, hsa-mir-8079, hsa-mir-4442, hsa-mir-581,
hsa-mir-4439, hsa-mir-24-1, hsa-mir-5702, hsa-mir-4804, hsa-mir-216a, hsa-mir-6744

Level 2: binding at a promoter supported by high-throughput data (246):
hsa-mir-659, hsa-mir-1278, hsa-mir-4651, hsa-mir-6890, hsa-mir-7113, hsa-mir-95, hsa-mir-5682, hsa-mir-4796, hsa-mir-5094, hsa-mir-6750, hsa-mir-4659a, hsa-mir-1273c, hsa-mir-6878, hsa-mir-6766, hsa-mir-6806, hsa-mir-6848, hsa-mir-92a-1, hsa-mir-302b, hsa-mir-708, hsa-mir-1273d, hsa-mir-499a, hsa-mir-6758, hsa-mir-21, hsa-mir-3153, hsa-mir-3064,
hsa-mir-1238, hsa-mir-367, hsa-mir-612, hsa-mir-1909, hsa-mir-6751, hsa-mir-1306, hsa-mir-6785, hsa-mir-301a, hsa-mir-3677, hsa-mir-16-2, hsa-mir-769, hsa-mir-4748, hsa-mir-4295, hsa-mir-103a-1, hsa-mir-3128, hsa-mir-4639, hsa-mir-3651, hsa-mir-186, hsa-mir-6739, hsa-mir-558, hsa-mir-4470, hsa-mir-3115, hsa-mir-1322, hsa-mir-4515, hsa-mir-8077,
hsa-mir-5579, hsa-mir-4453, hsa-mir-4503, hsa-mir-4673, hsa-mir-6825, hsa-mir-6824, hsa-mir-6759, hsa-mir-548d-1, hsa-mir-302d, hsa-mir-18a, hsa-mir-5047, hsa-mir-4753, hsa-mir-5000, hsa-mir-3654, hsa-mir-6889, hsa-mir-6840, hsa-mir-148b, hsa-mir-6790, hsa-mir-548bb, hsa-mir-4663, hsa-mir-5009, hsa-mir-548ar, hsa-mir-6133, hsa-mir-1291, hsa-mir-937,
hsa-mir-3618, hsa-mir-3173, hsa-mir-3165, hsa-mir-4782, hsa-mir-548s, hsa-mir-1307, hsa-mir-4434, hsa-mir-6803, hsa-mir-4517, hsa-mir-135b, hsa-mir-378j, hsa-mir-6786, hsa-mir-571, hsa-mir-5706, hsa-mir-6807, hsa-mir-2277, hsa-mir-8055, hsa-mir-613, hsa-mir-3656, hsa-mir-7976, hsa-mir-6879, hsa-mir-6862-1, hsa-mir-6851, hsa-mir-6894, hsa-mir-30c-1,
hsa-mir-6839, hsa-mir-3181, hsa-mir-4781, hsa-mir-7106, hsa-mir-586, hsa-mir-630, hsa-mir-6885, hsa-mir-6717, hsa-mir-30e, hsa-mir-548aw, hsa-mir-4438, hsa-mir-5091, hsa-mir-601, hsa-mir-7851, hsa-mir-597, hsa-mir-4485, hsa-mir-6854, hsa-mir-4721, hsa-mir-5586, hsa-mir-3146, hsa-mir-3140, hsa-mir-4701, hsa-mir-4765, hsa-mir-2116, hsa-mir-590,
hsa-mir-6516, hsa-mir-632, hsa-mir-6801, hsa-mir-5697, hsa-mir-4451, hsa-mir-8086, hsa-mir-4720, hsa-mir-32, hsa-mir-5089, hsa-mir-4444-1, hsa-mir-554, hsa-mir-548o-2, hsa-mir-6501, hsa-mir-2278, hsa-mir-6735, hsa-mir-3662, hsa-mir-7-1, hsa-mir-940, hsa-mir-5591, hsa-mir-562, hsa-mir-761, hsa-mir-943, hsa-mir-584, hsa-mir-4504, hsa-mir-3162,
hsa-mir-6749, hsa-mir-5692b, hsa-mir-1273a, hsa-mir-4800, hsa-mir-658, hsa-mir-4655, hsa-mir-1539, hsa-mir-6741, hsa-mir-7111, hsa-mir-1343, hsa-mir-582, hsa-mir-1296, hsa-mir-30d, hsa-mir-302a, hsa-mir-4691, hsa-mir-4723, hsa-mir-6827, hsa-mir-4646, hsa-mir-3121, hsa-mir-6793, hsa-mir-19a, hsa-mir-4745, hsa-mir-7150, hsa-mir-30b, hsa-mir-4308,
hsa-mir-647, hsa-mir-1226, hsa-mir-3940, hsa-mir-6515, hsa-mir-933, hsa-mir-3607, hsa-mir-3158-1, hsa-mir-638, hsa-mir-454, hsa-mir-6847, hsa-mir-6797, hsa-mir-6844, hsa-mir-4511, hsa-mir-6802, hsa-mir-3150a, hsa-mir-4449, hsa-let-7i, hsa-mir-3611, hsa-mir-6781, hsa-mir-15b, hsa-mir-1236, hsa-mir-3655, hsa-mir-6810, hsa-mir-6859-3, hsa-mir-922,
hsa-mir-544b, hsa-mir-6895, hsa-mir-6125, hsa-mir-6877, hsa-mir-33a, hsa-mir-3116-1, hsa-mir-664a, hsa-mir-636, hsa-mir-6729, hsa-mir-4634, hsa-mir-6804, hsa-mir-548l, hsa-mir-3163, hsa-mir-103a-2, hsa-mir-593, hsa-mir-628, hsa-mir-1914, hsa-mir-6831, hsa-mir-648, hsa-mir-3646, hsa-mir-4263, hsa-mir-378d-2, hsa-mir-6799, hsa-mir-302c, hsa-mir-3652,
hsa-mir-320b-2, hsa-mir-122, hsa-mir-375, hsa-mir-4448, hsa-mir-6816, hsa-mir-6864, hsa-mir-5001, hsa-mir-4461, hsa-mir-4727, hsa-mir-559, hsa-mir-1254-1, hsa-mir-1248, hsa-mir-3160-1, hsa-mir-4744, hsa-mir-19b-1, hsa-mir-20a, hsa-mir-6812, hsa-mir-17, hsa-mir-1303, hsa-mir-6865, hsa-mir-1256

Transcription factor: HHEX (hematopoietically expressed homeobox)
